Phenotype: abnormal social/conspecific interaction behavior
Species: Rattus norvegicus
Database: Rat Genome Database, Mammalian Phenotype annotations
Description: deviation of the normal behavior of animals towards each other
Identifier: MP:0002557
Synonyms: abnormal social behavior; abnormal social behaviour; abnormal socialization; neurological/behavioral: social/conspecific interaction anomalies; neurological/behavioural: social/conspecific interaction anomalies
Parent terms: is a abnormal behavior
Child terms with annotated genes: abnormal social investigation (6); abnormal sexual interaction (1); abnormal social play behavior (4)

Genes whose perturbation gives this phenotype (2):
- Dpp4 (dipeptidylpeptidase 4): PMID:14568317
- Pax6 (paired box 6): PMID:21203536

Further genes annotated to more specific terms (8):
Cacna1c Nlgn3 Shank2 Nkx3-1 Drd1 Gad1 Mecp2 Fmr1
